abnormality of the sella turcica
Homo sapiens, Harmonizome dataset HPO Gene-Disease Associations

Abnormality of the sella turcica, a saddle-shaped depression in the sphenoid bone at the base of the human skull. (Human Phenotype Ontology, HP_0002679)

Link: http://compbio.charite.de/hpoweb/showterm?id=HP:0002679
Set type: phenotype
Association: gene-phenotype associations by mapping disease genes to disease phenotypes
Measurement: association by data aggregation

Genes (18):
- PLOD3 (procollagen-lysine,2-oxoglutarate 5-dioxygenase 3)
- PTCH1 (patched 1)
- BMP4 (bone morphogenetic protein 4)
- PTCH2 (patched 2)
- ABCC9 (ATP binding cassette subfamily C member 9)
- TRIM37 (tripartite motif containing 37)
- GUSB (glucuronidase beta)
- PCNT (pericentrin)
- SLC17A5 (solute carrier family 17 member 5)
- ZSWIM6 (zinc finger SWIM-type containing 6)
- NOTCH2 (notch receptor 2)
- ADAMTSL2 (ADAMTS like 2)
- LHX4 (LIM homeobox 4)
- GNPTAB (N-acetylglucosamine-1-phosphate transferase subunits alpha and beta)
- DYM (dymeclin)
- IDUA (alpha-L-iduronidase)
- RMRP (RNA component of mitochondrial RNA processing endoribonuclease)
- SUFU (SUFU negative regulator of hedgehog signaling)
